Organism: Mus musculus
Source: Enrichr library JASPAR PWM Mouse 2025
Set type: genes with a predicted binding motif of a transcription factor near the promoter
Resource: https://jaspar.elixir.no/

Genes (1665):
Aadac, Aadacl2, Aadacl4, Aars1, Abcb1b, Abcb5, Abcb7, Abcf3, Abhd13, Abhd4, Acadl, Acbd7, Acod1, Acot1, Acot9, Acox3, Acp2, ACSM2B, Actl6a, Actrt3, Adam2, Adam20, Adam21, Adam29, Adam9,
Adamts9, Adck1, Adcy10, Add3, Adgre1, Adgrg4, Adgrg7, Adhfe1, Adora3, Adra2a, Afap1, Afm, Agap2, Agk, Agr2, Agtr1a, Agtrap, Ahcyl2, Ak9, Akap1, Akap4, Akap6, Akr1b1, Akr1b10, Aldh1a1,
Alg3, Alkbh1, Alkbh8, Alyref, Ambn, Amelx, Amigo1, Amt, Amtn, Ang, Angptl1, Angptl3, Ankle1, Ankrd37, Ankrd40, Ankrd44, Ankrd49, Ano3, Anp32a, Anxa10, Aoc1, Ap4s1, Apba3, Apbb1ip, Apex2,
Aph1a, Aplnr, Apobec2, Apod, Apol7a, Apold1, Apool, Aqp4, Aqp9, Arap2, Areg, Arg2, Arhgap32, Arhgef33, Arl13b, Arl2bp, Arl8b, Arl9, Armcx1, Arpc1a, Arpc1b, Ascc3, Ascl4, Asdurf, Ash2l,
Asic5, Aspm, Aspn, Astl, Atad2b, Atg4c, Atl3, Atoh7, Atp11b, Atp11c, Atp13a4, Atp5f1a, ATP5MGL, Atp6ap2, Atp6v1b1, Atp6v1c1, Aurkb, Avpr1a, B3glct, B4galt4, Bace2, Bahcc1, Baiap2, Bbs5, Bcas2,
Bcl11b, Bcl2a1a, Bcl2l15, Bclaf3, Bco1, Best3, Bglap, Bhlhe22, Bloc1s6, Blvra, Bmp5, Bms1, Bmx, Borcs7, Bpifb3, Brcc3, Brd3, Brf2, Brs3, Btbd16, Btla, C1ql2, C1qtnf7, C4bp, Cabyr,
Cacna1d, Cacnb2, Calm1, Capn13, Capn7, Capsl, Cpb1, Casp1, Casp8ap2, Catsperb, Catspere1, Cavin4, Cblif, Ccdc107, Ccdc126, Ccdc152, Ccdc17, Ccdc172, Ccdc174, Ccdc179, Ccdc181, Ccdc184, Ccdc194, Ccdc198, Ccdc201,
Ccdc32, Ccdc89, CCL21, CCL23, Ccnb1, Ccnb1ip1, Ccnb3, Ccnc, Ccp110, Ccr5, Ccr6, Cd1d1, Cd200r1, Cd300lg, Cd83, Cd86, Cdc23, Cdc25a, Cdc26, Cdc40, Cdc5l, Cdh10, Cdh19, Cdh20, Cdh26,
Cdk6, Cdkal1, Cdr2l, Cela2a, Celf1, Cenatac, Cep57, Cerkl, Cers1, Cert1, Ces1g, CES2, Cetn1, Cfap299, Cfap44, Chaf1a, Chchd4, Chd9, CHD9NB, Chga, Chia1, Chordc1, Chrna5, Chrna6, Churc1,
CHURC1-FNTB, Ciao2a, Cisd1, Cklf, Cks1b, Clcn3, Clcn7, Cldn10, Cldn11, Cldn20, CLDN34, Clec10a, Clec12a, Clec2d, CLEC4C, Clec5a, Clec9a, Clint1, Clpb, Clpx, Clvs1, Clvs2, Clxn, Cmc4, Cmklr2,
Cmtr2, Cnga1, Cnga3, Cnot7, Cnpy2, Cntf, Cntnap2, CNTNAP3C, Colec10, Commd3, Copa, Copb1, Cops2, Cops3, Cops6, Coq6, Cox16, Cox5a, Cox7a2, Cox7b2, Cpa2, Cracd, Creb3l4, Crebrf, Crisp1,
Crisp2, Crisp3, Crispld1, Crppa, Crtac1, Cs, Csf3r, Csgalnact2, Csmd3, Csn1s1, Csnk1a1, Csta1, Cstf2t, CTAG1B, CTAGE9, Ctbs, Ctnnb1, Cul5, Cwc22, Cwf19l2, Cxcl10, Cxxc1, Cyb561a3, Cyb5r1, Cylc1,
Cylc2, Cyld, CYP2A7, Cyp2r1, CYP3A5, CYP4F12, Cyp7a1, D2hgdh, Dad1, Dalrd3, Dand5, Dapl1, Dars2, Dbr1, Dcbld2, Dcn, Dcp1b, Dcstamp, Dct, Dctn1, Dctn3, Ddc, Ddi1, Ddi2, Ddx27,
Ddx56, Ddx59, Defa6, DEFB105B, DEFB107A, DEFB110, DEFB113, DEFB116, DEFB130B, DEFB4B, Depdc1a, Deup1, Dgat2l6, Dgkb, Dguok, Dhrs7c, Dhrs9, Dhx29, Dhx32, Dipk1c, Dlc1, Dlx1, Dmd, Dmrta1, Dmrta2,
Dmtf1, Dna2, Dnah12, Dnah5, DNAH7, Dnai3, Dnajb11, Dnajb14, Dnajb2, Dnajc21, Dnajc24, Dnajc6, Dnpep, Dolpp1, Dpep2, Dppa4, Dpy30, Dram1, Drg2, Drgx, Dscam, Dsg1a, Dsg4, Dthd1, Dtwd1,
Dusp28, Dusp29, Dync2i1, DYNLT2, E2f5, Ear3, Echdc1, Ecm2, Ecscr, Eef1akmt4, Efcab5, Efcab9, Efemp1, Efemp2, Efr3a, Ehd3, Eif1ax, Eif2ak2, Eif3f, Eif3j1, Eif4enif1, Elapor2, Ell2, Ell3, Elovl5,
Elovl6, Emc2, Eml6, Emp1, Enkur, Enpp3, Enpp6, Ensa, Entpd4, EOLA2, Eomes, Epb41l2, Epc1, Epc2, Epcip, Epdr1, Epgn, Epha3, Eps15l1, Epyc, Erc2, Ergic2, Erich5, Ermard, Esco2,
Esx1, Evi2a, Evi2b, Exoc1, F13b, F8a, Fabp2, Fabp5, Fabp9, Faf2, Fam110b, Fam111a, Fam161b, Fam170a, Fam171b, Fam187a, Fam221b, Fam227b, Fam229b, Fam32a, FAM47E-STBD1, Fam53a, FAM9B, Fancc, Fance,
Far2, Fbln7, Fbxo34, Fbxo46, Fbxw2, Fbxw20, Fdcsp, Fdft1, Fer, Fetub, Fezf2, Fgb, Fgf10, Fgfr1, Fgl1, Fibp, Ficd, Firrm, Fis1, Fktn, FMC1-LUC7L2, Fmn2, Fmo4, Fnta, Folh1,
Foxc2, Foxj3, Foxn3, FPGT-TNNI3K, Fpr1, Frmd4a, Frmpd4, Fscb, Fsd2, Fshb, Fstl5, Fth1, Fut8, FXYD6-FXYD2, G6pc1, Gabarap, Gabrg1, Gabrr1, Gal3st3, Galnt1, Galnt5, Gap43, Gapdh, Gbp2, Gbp5,
Gcg, Gemin2, Gfap, Gimap5, Gja5, Gjd4, Glipr1, Glipr1l1, Glmn, Glyat, Cycs, Gm14569, Gm527, Gmeb2, Gmps, Gnat3, Gng10, GNG5B, Gnl3l, Gnptab, Golph3l, Gp6, Gpatch2, Gpatch4, Gpm6a,
Gpn1, Gpn3, Gpr141, Gpr18, Gpr22, Gpr75, GPR75-ASB3, Gpr85, Gpx1, Gpx4, Gramd2b, Grb10, Grem2, Gria3, Grid2, Grk5, Grm5, Grxcr2, Gspt2, Gstz1, Gtf2b, Gtf2e2, GTF2H2C, Gtpbp1, Gzf1,
Gzmb, H1f2, H1f6, H2ab2, H2al3, H2bc13, H2bc4, H2BW1, H3Y2, H4C15, Habp4, Hal, Hao1, Has2, Haus1, Havcr1, Hbq1a, Hbs1l, Hc, Hdgf, Hdgfl2, Hectd4, Helq, Hemgn, Heph,
Hexim1, Hipk4, HLA-DOB, Hmgcll1, Hmgn5, Hmgxb4, Hnrnpc, Hormad2, Hoxa2, Hoxa4, Hoxc6, Hp1bp3, Hps6, Hsd17b4, Hsd3b1, Hspb6, Hspe1, Htr2b, Iapp, Iars1, Ibsp, Id2, Idh1, Idi1, Idi2,
Ifi211, Ifi44, Ifna7, Ifne, Ifrd1, Ift81, Igsf6, Il11ra1, Il17d, Il18, Il18rap, Il19, Il1rapl1, Il1rapl2, Il1rl2, Il20rb, Il21, Il31, Il34, Il36rn, Immp2l, Immt, Impg1, Ing3, Inhca,
INS, Insl6, Ints10, Ipo7, Iqcj, Itch, Itga1, Itga9, Itgbl1, Itm2c, Ivd, Jagn1, Jmjd1c, Kat2b, Kat8, Kcnab1, Kcne1, Kcnh8, Kcnj1, Kcnj13, Kcnj2, Kcnj8, Kcnk18, Kcns1, Kctd15,
Kctd5, Kdg4, Kdm4c, Kdm4d, Kera, KHDC3L, Khdrbs2, KIAA0408, KIAA1614, Kidins220, Kif14, Kif18a, Kif4-ps, Kifc3, Klhl32, Klhl41, Klk1, Klkb1, Klrb1, Klrc1, Klrk1, Kmt5c, Krt222, Krt24, Krt25,
Krt28, Krt32, Krt33a, Krt73, KRTAP10-11, KRTAP13-3, Krtap27-1, Krtap3-3, KRTAP4-12, KRTAP4-3, KRTAP4-5, KRTAP5-11, Ksr2, Kti12, Ktn1, L3mbtl4, Lalba, Lama4, Lamtor4, Laptm4b, Larp6, Lars2, Lce1m, Ldlr, Ldlrad4,
Lefty1, Lelp1, Leng8, Leprot, Lig4, Lipf, Lipi, Lipm, Lipt1, Lix1, Lmbrd2, Lmcd1, Lmod3, Lnx1, LOC112694756, Lonp1, LPA, Lpar4, Lpin2, Lrcol1, Lrif1, Lrig3, Lrp10, Lrrc10, Lrrc19,
Lrrc39, Lrrc43, Lrrc63, Lrrc69, Lrrc8d, Lrrtm4, Lsm10, Lsm14a, Lsm5, Lsm6, Lsmem1, Luc7l2, Lum, Lurap1l, LY6S, Ly96, Lypd3, Lyrm9, LYZL2, Lztfl1, Mab21l1, Macc1, Mad1l1, Magea10, Mageb16,
Mageb18, Mageb5, Mageb6-ps, MAGED4, Magel2, Malrd1, Malsu1, Manbal, Mapk1ip1l, Marcol, Mat1a, Mbd3l1, MBD3L5, Mbl2, Mboat2, Mc2r, Mcmdc2, Mcrs1, Mcts1, Med24, Med27, Med30, Med6, Mef2c, Mest,
Metap1, Mettl15, Mettl17, Mettl21c, Mettl24, Mfap5, Mfsd12, Minar2, Mindy4b-ps, Miox, Mipep, Mipol1, Mlh3, Mmp12, Mnat1, Mogat1, MORC2, Morc3, Mpeg1, Mpg, Mphosph8, Mplkip, Mppe1, Mpz, Mpzl2,
Mre11a, Mrgprx1, Mrnip, Mrpl1, Mrpl13, Mrpl15, Mrpl19, Mrpl30, Mrpl35, Mrpl40, Mrpl41, Mrpl44, Mrpl54, Mrps18a, Mrps18c, Mrps21, Mrps31, Mrps35, Mrps9, Ms4a5, MS4A6A, Msantd4, Msantd5, Msgn1, Msl3l2,
Msr1, Mtbp, Mtcl3, Mterf1a, Mtfr2, Mtmr7, Mtres1, Mtrex, Mtx2, Muc15, Muc19, Musk, Mvb12a, Mybpc1, Mybph, Myct1, Myef2, Myh3, Myh8, Mylk, Mylk4, Myrfl, Naif1, Nap1l5, Nat8,
Nbas, Nck2, Nckap5, Ndrg4, Ndufaf4, Ndufs7, Necap1, Nectin3, Nedd9, Nek5, Neu3, Neu4, Neurod1, Neurod6, Nfkbil1, Nfu1, Nhej1, Nhlh2, Nipsnap3a, Nkx1-1, Nlrc4, Nlrp4e, Nlrp5, Nlrp9b, Nme7,
Nmnat2, Nms, Nono, Npvf, Nr1h3, Nsfl1c, Ntpcr, Nudt1, Nudt7, Nup160, Nup43, Nxph1, Oas1b, Odam, Ogfrl1, Ogn, Olig3, Olr1, Oosp1, OPN1MW3, Or10a2, Or10a3, Or10a4, OR10AG1, Or10d3,
Or10g3, Or10g6, Or10g9, OR10H2, OR10H3, OR10K1, Or10q1, Or10v1, Or10w1, Or10z1, Or11g2, Or11h4, Or11h7, OR11L1, Or13c3, OR13C8, Or13d1, Or13g1, OR13H1, OR14A2, OR14C36, Or14j1, OR1A2, Or1b1, Or1j1,
Id3, Or1n1, Or1s2, OR2A1, Or2a12, Or2a14, OR2A4, Or2ag2, OR2AJ1, OR2AK2, OR2AP1, Or2b11, Or2b6, Or2f2, Or2h1, Or2l13, Or2t1, OR2T5, Or2t6, OR2T7, Or2w1, Or2y1, Or4a15, OR4A16, Or4a47,
Or4b1, Or4c11, Or4c12, Or4c15, OR4C16, OR4C45, OR4C46, OR4C6, Or4d10, Or4d5, Or4d6, Or4f17, OR4F29, Or4f6, Or4k1, Or4k15, Or4l1, Or4n5, Or4p4, Or4q3, Or4s2, OR4X2, Or51b4, Or51b6, OR51C1,
Or51e2, Or51f1, Or51f2, Or51g1, Or51i2, Or51q1, Or51s1, OR51V1, Or52a5, Or52b4, OR52E6, Or52n2, Or52n4, Or52n5, Or52p1, Or52r1, Or52w1, Or56a3, Or56a4, Or56b1, Or56b2, OR56B4, OR5AC2, Or5al1, Or5an1,
Or5ap2, Or5ar1, Or5b12, OR5B2, Or5b21, Or5b3, Or5d14, Or5d16, Or5d18, Or5d3, OR5F1, OR5H15, Or5i1, OR5J2, OR5K2, Or5k3, OR5K4, OR5L1, OR5M1, Or5m11, Or5m3, Or5m8, Or5m9, OR5P2, OR5P3,
OR5T2, OR5T3, OR5W2, Or6b1, Or6c1, Or6c2, Or6c3, Or6c6, Or6c65, Or6c70, Or6c74, Or6c75, Or6c76, Or6f1, Or6k2, Or6k3, Or6n1, Or6n2, Or6x1, OR7A17, OR7D4, OR7E24, OR7G1, OR7G2, OR7G3,
Or8a1, Or8b12, Or8b3, Or8d1, Or8d2, OR8G3, OR8G5, OR8H3, Or8i2, Or8k3, OR8K5, OR8U1, Or8u3, Or9a2, Or9g4, OR9G9, OR9H1, Or9i1, Or9k2, Or9q1, Or9q2, Orc5, Osgepl1, Otogl, Ovch2,
Oxr1, Oxt, P2ry12, P3r3urf, Pabpc4, Pacsin3, Palld, Parva, Pate1, Pax5, Pbk, Pcbp2, Pcca, Pcdha1, Pcdha10, Pcdha11, Pcdha12, Pcdha4, Pcdha5, Pcdha9, Pcdhb14, Pcdhb16, Pcdhb3, Pcdhb4, Pcdhb5,
Pcdhga1, Pcdhga10, Pcdhga11, Pcdhga12, Pcdhga4, Pcdhga5, Pcdhga6, Pcdhga7, Pcdhga8, Pcgf1, Pclaf, Pclo, Pcnp, Pcnx1, Pcsk1n, Pdcl2, Pde7b, Pdlim3, Pdpk1, Peli1, Pfkfb2, Pfkm, Pgap1, Pgghg, Pgm2,
Phf10, Phf11, Phlpp2, Phox2b, Phtf1, Phyhipl, Pigt, Pigv, Pik3c2g, Pik3cg, Pikfyve, Pinlyp, Pkhd1, Pkib, Pkig, Pla1a, Pla2g4c, Plag1, Plcg2, Plet1, Plod3, Plppr2, Plscr1, Plscr4, Plscr5,
Pm20d1, Pmel, Pmepa1, Pmfbp1, Pmp2, Pnkd, Pnma8a, Pnrc2, Poc1b, Poc5, Polg2, Polr1a, Polr1b, Polr1e, Polr2k, Polr3b, Pop5, Pot1a, Potefam1, Pou3f4, Ppa1, Ppargc1a, Ppbp, Ppid, Ppp1r14c,
PPP1R2B, Ppp4r3c1, Ppt1, Pptc7, PRAMEF7, Prdm1, Prdx5, Prim1, Prkab1, Prkci, Prkcq, Prl, Prmt9, Proser3, Prps1l1, Prr11, PRR23B, Prr27, Prr9, Prss12, Prss2, Prtg, Psd3, Psen1, Pskh1,
Psma7, Psma8, Psmc1, Psmc6, Psmd11, Psmd14, Psmd2, Psme1, Psme4, Pstpip2, Ptbp2, Ptcd3, Ptcra, Ptgs1, Ptp4a1, Ptprc, Ptpre, Ptrhd1, Pttg1ip2, Ptx3, Pura, Pus10, PWWP4, Pxt1, Pzp2,
Qpct, Qrfpr, Rab18, Rab19, Rack1, Rad21l, Rad51ap2, Rad51b, Rad54b, Radx, Raet1e, Rag2, Ramp2, Rap1gds1, Rap2b, Rbbp5, Rbbp9, Rbm22, Rbm45, Rbmx2, Rbmxl1, RBMY1D, Rcan1, Rcbtb2, Rdh11,
REG1A, REG1B, Retnlb, RFPL4AL1, Rfx1, Rgs18, Rhag, Rhog, Rin2, Riok2, Rmdn2, Rmi2, Rmnd1, RNASET2, Rnd3, RNF113A, Rnf138, Rnf17, Rnf19a, Rnf8, Rnft2, Ros1, Rpap2, Rpl27, Rpl36al,
Rpl4, Rpl5, Rpp40, Rps9, Rraga, Rrh, Rrp1b, Rtl9, S1pr1, Sall4, Samd15, Samd7, Samd9l, Saraf, Sars1, Sass6, Satl1, Saysd1, Cd36, Scg2, Scgb3a2, Scml4, Scn2a, Scn3a, Scp2d1,
Sdcbp, Sdf2, Sdhaf4, Sec16b, Sel1l, Sel1l2, Sele, Selenoi, Selenot, Sell, Sema3a, Sema3e, Senp2, Senp5, Septin11, Septin6, Serinc3, Serpina1f, SERPINA3, Serpinb10, Serpinb12, Serpinb2, SERPINB3, Serpinb6a, Serpinb8,
Serpinb9, Serpini2, Sertm2, Setx, Sfmbt2, Sfpq, Sft2d1, SFTPA2, Sgcg, Sgf29, Sgo1, Sh2d1b1, Sh3d19, Shcbp1l, Shprh, Siglecl1, Sil1, Sipa1l1, Sirpb1a, Skap1, Slc10a2, Slc11a1, Slc14a2, Slc15a2, Slc16a14,
Slc16a4, Slc17a3, Slc17a4, Slc17a6, Slc22a14, Slc22a6, Slc22a8, SLC22A9, Slc25a32, Slc25a48, Slc26a3, Slc26a7, Slc30a9, Slc34a1, Slc35a2, Slc35f3, Slc35f6, Slc35g1, Slc39a12, Slc3a1, Slc43a1, Slc46a3, Slc48a1, Slc4a10, Slc4a4,
Slc4a8, SLC60A2, Slc67a2, Slc6a16, Slc6a2, Slc6a20b, Slc6a4, Slc7a13, Slc8a1, Slc9a4, Slc9c1, SLCO1A2, SLCO6A1, SLFN11, Slpi, Sltm, Smg6, SMIM10L2B, Smim12, Smim17, Smim18, Smim20, Smim44, Smox, Smpx,
Smu1, Snap25, Snrnp27, Snrpb2, Snrpe, Snx1, Socs6, Sostdc1, Sox6, Sp8, Spam1, Sparcl1, Spata13, Spata17, Spata19, SPATA31F1, Spats2l, Spcs3, SPIN2B, Spink8, SPINK9, Spmip1, Spmip6, Spock3, Spop,
Spring1, Spry1, Spta1, Sptssb, Srarp, Sri, Srp54a, Srr, Ssbp1, Ssbp3, Ssmem1, SSX4B, ST20-MTHFS, St3gal3, St3gal5, St3gal6, Stambpl1, Stap1, Stil, Strada, Stt3a, Stx12, Stx18, Stx7, Styx,
Suclg1, Sult1e1, Sult2a1, Supt6, Sv2a, Sycp3, Synpo2, Syt16, Sytl5, Syvn1, Taar5, TAAR8, Taf13, Taf6l, Taf7, Tamm41, TAS2R10, TAS2R13, TAS2R14, Tas2r142-ps5, Tas2r146-ps1, TAS2R4, TAS2R40, Tax1bp1, Tbc1d1,
Tbc1d10a, Tbc1d19, Tbc1d20, Tbc1d9, Tbccd1, Tceal6, Tceal9, Tcerg1, Tcf20, TCL1B, TCP10L, Tdg, Tdo2, Tdrkh, Tectb, Tefm, Tent2, Polk, Tes, Tesk2, Tex12, Tex13d, Tex15, Tex47, Tfec,
Tfpi2, Tgfbrap1, Tgm4, Thbs2, Themis, Thnsl1, Thoc1, Thoc2, Tia1, Tigd2, Timeless, Timm17a, Tle3, Tlr1, Tlr4, Tm4sf19, Tm4sf4, Tmed9, Tmeff2, Tmem14a, Tmem192, Tmem213, Tmem214, Tmem225, Tmem260,
Tmem43, Tmem45a, Tmem62, Tmem69, Tmem8b, Tmigd1, Tmigd3, Tmprss11d, Tmprss11e, Tmprss13, Tmprss3, Tmx3, Tmx4, Tnfrsf18, Tnfsf13b, Tnfsf15, Tnk2, Tnmd, Tnrc6a, Top3b, Tox4, TP63, Tpp2, Trappc3l, Trappc5,
Trappc6b, Trim24, Trim43b, Trim5, TRIM6-TRIM34, Trmt2b, Trnt1, Trp53, Trp53rkb, Tshb, Tshr, Tspyl4, Ttc23, Ttc29, Ttc32, Ttf2, Tubb4a, Tube1, Txk, Txndc8, U2surp, Ube2a, Ubl4a, Ubr3, Uchl3,
Ucn3, Ufc1, Ufl1, Ugcg, UGT1A3, Ugt1a7c, Ugt2a1, Ugt2a2, Ugt3a2, Uncx, Upk1b, Usp21, Usp44, Utp23, Uxt, Vangl2, Vapb, Vegfd, Vit, Vldlr, Vma21, VN1R4, VN1R5, Vpreb1a, Vps13b,
Vps41, Vsig2, Vwa3b, Vwa5a, Vwa8, Vwf, Wdfy1, Wdr20, Wdr36, Wdr38, Wdr44, Wdr49, Wfdc13, Wipi2, Wrap53, Xirp2, Xkr9, Xylb, Yipf4, Yipf7, Ywhaz, Zar1l, Zbbx, Zbtb26, Zbtb6,
Zc3hc1, Zcchc7, Zdhhc6, Zfand6, Zfhx4, Zfp212, Zfp217, Zfp239, Zfp260, Zfp281, Zfp46, Zfp536, Zfp608, Zfp609, Zfp750, Zfp775, Zg16, Zic3, Zkscan1, ZNF233, ZNF25, ZNF266, ZNF282, ZNF34, ZNF35,
ZNF429, ZNF558, ZNF582, ZNF648, ZNF724, ZNF780A, ZNF845, ZNF892, Zranb1, Zrsr2, Zscan12, Zscan5b, Zswim7, Zswim8, Zwilch

Gene set: NOBOX
